Organism: Homo sapiens
Source: Probes & Drugs

Targets (4):
- ABHD6 (abhydrolase domain containing 6, acylglycerol lipase): cellular pActivity 5.75
- HRH1 (histamine receptor H1): biochemical pActivity 6.81
- MGLL (monoglyceride lipase): biochemical pActivity 6.65; cellular pActivity 7.34
- FAAH (fatty acid amide hydrolase): biochemical pActivity 5.14; cellular pActivity 5.14

Compound: JZP 361
